positive regulation of MDA-5 signaling pathway
Macaca mulatta, Gene Ontology annotations

Any process that activates or increases the frequency, rate or extent of MDA-5 signaling pathway.

Identifier: GO:1900245
Synonyms: positive regulation of IFIH1 signaling pathway; positive regulation of MDA-5 signalling pathway; positive regulation of melanoma differentiation-associated gene 5 signaling pathway; up regulation of IFIH1 signaling pathway; up regulation of MDA-5 signaling pathway; up regulation of melanoma differentiation-associated gene 5 signaling pathway
Parent terms: is a positive regulation of immune effector process; is a regulation of MDA-5 signaling pathway; is a positive regulation of pattern recognition receptor signaling pathway; is a positive regulation of intracellular signal transduction
Regulates: positively regulates MDA-5 signaling pathway
Aspect: biological process
Evidence codes: IEA electronic annotation

Genes annotated directly (3):
- ANKRD17 (ankyrin repeat domain 17): involved in, IEA
- DDX60 (DExD/H-box helicase 60): involved in, IEA
- DHX58 (DExH-box helicase 58): involved in, IEA
